Organism: Aspergillus nidulans FGSC A4
Source: Gene Ontology annotations
Aspect: molecular function
Evidence codes: IBA biological aspect of ancestor

Genes annotated directly (1):
- acpA: enables, IBA

GO term: acyl binding
Binding to an acyl group, any group formally derived by removal of the hydroxyl group from the acid function of a carboxylic acid.
Identifier: GO:0000035
Parent terms: is a small molecule binding
